Organism: Caenorhabditis elegans
Source: WormEnrichr library Phenotypes WormBase 2018
Set type: genes associated with a phenotype

Genes (13):
pat-12, emb-4, mua-6, nhr-40, mup-4, deb-1, mua-3, ifa-3, mup-2, myo-3, ceh-51, pat-11, pat-9

Gene set: body muscle displaced WBPhenotype:0000088
